# miR-505-3p.1

Organism: Homo sapiens
Source: TargetScan Human 7.2
Method: predicted from conserved seed matches in 3' UTRs; 8mer sites are usually the strongest, then 7mer-m8 and 7mer-A1

Predicted targets whose best site is 7mer-a1 (21):
- BMP2 (bone morphogenetic protein 2)
- CSNK1A1 (casein kinase 1 alpha 1)
- ENOX2 (ecto-NOX disulfide-thiol exchanger 2)
- FBXO45 (F-box protein 45)
- FNIP2 (folliculin interacting protein 2)
- GDE1 (glycerophosphodiester phosphodiesterase 1)
- GPC6 (glypican 6)
- HNRNPDL (heterogeneous nuclear ribonucleoprotein D like)
- HSPD1 (heat shock protein family D (Hsp60) member 1)
- MFSD6 (major facilitator superfamily domain containing 6)
- MRRF (mitochondrial ribosome recycling factor)
- NDNF (neuron derived neurotrophic factor)
- NOL7 (nucleolar protein 7)
- PLEKHA3 (pleckstrin homology domain containing A3)
- RPS21 (ribosomal protein S21)
- SCN1A (sodium voltage-gated channel alpha subunit 1)
- SRP19 (signal recognition particle 19)
- TENM4 (teneurin transmembrane protein 4)
- THRA (thyroid hormone receptor alpha)
- TOGARAM2 (TOG array regulator of axonemal microtubules 2)
- ZBTB10 (zinc finger and BTB domain containing 10)

Predicted targets whose best site is 7mer-m8 (95):
- ACO1 (aconitase 1)
- ANO6 (anoctamin 6)
- APBB2 (amyloid beta precursor protein binding family B member 2)
- ARFGEF3 (ARFGEF family member 3)
- AZIN1 (antizyme inhibitor 1)
- C3orf70 (chromosome 3 open reading frame 70)
- CACNA1E (calcium voltage-gated channel subunit alpha1 E)
- CBX6 (chromobox 6)
- CCBE1 (collagen and calcium binding EGF domains 1)
- CCDC160 (coiled-coil domain containing 160)
- CD3D (CD3 delta subunit of T-cell receptor complex)
- CHD2 (chromodomain helicase DNA binding protein 2)
- CHSY3 (chondroitin sulfate synthase 3)
- CORO2A (coronin 2A)
- CPEB2 (cytoplasmic polyadenylation element binding protein 2)
- CSNK1D (casein kinase 1 delta)
- CYP46A1 (cytochrome P450 family 46 subfamily A member 1)
- DENND5B (DENN domain containing 5B)
- DNM1L (dynamin 1L)
- EIF3A (eukaryotic translation initiation factor 3 subunit A)
- EPN2 (epsin 2)
- EPS15 (epidermal growth factor receptor pathway substrate 15)
- EVC (EvC ciliary complex subunit 1)
- FAM117B (family with sequence similarity 117 member B)
- FBXL4 (F-box and leucine rich repeat protein 4)
- FLRT3 (fibronectin leucine rich transmembrane protein 3)
- FOXK2 (forkhead box K2)
- GEMIN8 (gem nuclear organelle associated protein 8)
- GID4 (GID complex subunit 4 homolog)
- GINS2 (GINS complex subunit 2)
- GLCE (glucuronic acid epimerase)
- GPATCH2L (G-patch domain containing 2 like)
- GTF3C2 (general transcription factor IIIC subunit 2)
- H3-3B (H3.3 histone B)
- HDGFL1 (HDGF like 1)
- HOOK3 (hook microtubule tethering protein 3)
- IQCJ-SCHIP1 (IQCJ-SCHIP1 readthrough)
- JUP (junction plakoglobin)
- KCMF1 (potassium channel modulatory factor 1)
- KCNIP2 (potassium voltage-gated channel interacting protein 2)
- KIAA0408 (KIAA0408)
- KRT17 (keratin 17)
- LGSN (lengsin, lens protein with glutamine synthetase domain)
- LONRF3 (LON peptidase N-terminal domain and ring finger 3)
- LRP1B (LDL receptor related protein 1B)
- MAGED1 (MAGE family member D1)
- MAP3K3 (mitogen-activated protein kinase kinase kinase 3)
- MAP7 (microtubule associated protein 7)
- MEF2D (myocyte enhancer factor 2D)
- MEIS1 (Meis homeobox 1)
- MELK (maternal embryonic leucine zipper kinase)
- MSH3 (mutS homolog 3)
- MTCL3 (MTCL family member 3)
- MYO1F (myosin IF)
- NUCKS1 (nuclear casein kinase and cyclin dependent kinase substrate 1)
- NUMBL (NUMB like endocytic adaptor protein)
- P2RY2 (purinergic receptor P2Y2)
- PARP12 (poly(ADP-ribose) polymerase family member 12)
- PDXK (pyridoxal kinase)
- PEAK1 (pseudopodium enriched atypical kinase 1)
- PHKG2 (phosphorylase kinase catalytic subunit gamma 2)
- PIM2 (Pim-2 proto-oncogene, serine/threonine kinase)
- PIP4K2C (phosphatidylinositol-5-phosphate 4-kinase type 2 gamma)
- POFUT3 (protein O-fucosyltransferase 3)
- POP1 (POP1 ribonuclease P/MRP subunit)
- PPARGC1B (PPARG coactivator 1 beta)
- RBM27 (RNA binding motif protein 27)
- RFXAP (regulatory factor X associated protein)
- RNF115 (ring finger protein 115)
- RNF138 (ring finger protein 138)
- RPA4 (replication protein A4)
- RPRD2 (regulation of nuclear pre-mRNA domain containing 2)
- RUNX2 (RUNX family transcription factor 2)
- SAMD4A (sterile alpha motif domain containing 4A)
- SCHIP1 (schwannomin interacting protein 1)
- SLC30A7 (solute carrier family 30 member 7)
- SLC31A1 (solute carrier family 31 member 1)
- SLITRK4 (SLIT and NTRK like family member 4)
- SON (SON DNA and RNA binding protein)
- SORD (sorbitol dehydrogenase)
- SP8 (Sp8 transcription factor)
- SPTY2D1 (SPT2 chromatin protein domain containing 1)
- TAX1BP1 (Tax1 binding protein 1)
- TEX261 (testis expressed 261)
- TM9SF2 (transmembrane 9 superfamily member 2)
- TMEM26 (transmembrane protein 26)
- TMTC4 (transmembrane O-mannosyltransferase targeting cadherins 4)
- TSPAN33 (tetraspanin 33)
- UBE2R2 (ubiquitin conjugating enzyme E2 R2)
- USP47 (ubiquitin specific peptidase 47)
- USP49 (ubiquitin specific peptidase 49)
- VAPA (VAMP associated protein A)
- VMP1 (vacuole membrane protein 1)
- YIPF4 (Yip1 domain family member 4)
- ZNF462 (zinc finger protein 462)

Predicted targets whose best site is 8mer (172):
ABAT, ABCB7, ABL2, ACOX1, ACTN2, ADAT2, ADGRE5, AFF4, AL590483.1, ANAPC11, ANGPT2, ANKFY1, ANKRD13C, ANKRD40, ARHGAP42, ARID4B, ATP12A, ATP5MF-PTCD1, ATP8A2, BAP1, BBX, BEND4, BRWD3, C1orf116, C1orf52,
C2orf68, C2orf72, CACNA2D3, CACNB4, CADM1, CANX, CBX5, CCDC144A, CCDC178, CCND3, CDYL2, CEP44, CEP97, CHDH, CHEK1, CNIH1, CNNM2, COL4A6, CREBRF, CYSLTR1, CYTH1, DCTN5, DDX17, DGCR2, DGKH,
DHDDS, DHX15, DNAJA4, EIF2S2, ELK3, ELOVL4, EPC1, EPSTI1, FAM124B, FAM174B, FAM209A, FAM209B, FAM76B, FBXO32, FMN1, FMR1, FOXN3, GABRB1, GABRG1, GLYR1, GNAT1, HECW2, HMGB1, HNRNPM, HOXD9,
HYCC2, IER5, IL11, IL1A, IL6ST, INTS6, KIF1C, KIT, KLB, LDOC1, LPIN2, MAML3, MAPK1IP1L, MARCHF5, MED17, MEIS2, MIER1, MSANTD4, MYCN, MYH10, MYT1L, MZT1, NCK2, NCOA2, NEGR1,
NEXMIF, NHEJ1, NIPAL1, NOVA1, NPFFR1, NR6A1, NRG2, NUDT3, NUP62CL, NXN, OPA1, OTUD5, PAFAH1B1, PAFAH1B2, PARP2, PBX3, PCDH7, PLEKHM3, PPP1R3A, PSMB2, PSME3IP1, PSMF1, PTCD1, PTEN, PTPN3,
RBMS3, RFTN2, RFX4, RHOH, RHPN2, ROR1, RTKN2, SAMD8, SAP25, SETD5, SF1, SIM2, SIRT3, SLC25A32, SLC2A4RG, SLC30A10, SLC4A10, SLC7A14, SLC8A3, SOX6, SP4, SPATA13, SPINDOC, SRSF11, ST8SIA4,
TBP, TBX5, TIMM10, TMPRSS11E, TNFSF11, TOGARAM1, TSHZ3, TUB, UBE2QL1, UBLCP1, USP14, USP32, USP6, USP9X, VGLL3, VPS41, WDR37, WNT7B, ZCCHC24, ZMYND11, ZNF292, ZNF385B
